fatty acyl-CoA hydrolase activity
Gallus gallus, Gene Ontology annotations

Catalysis of the reaction: a fatty acyl-CoA + H2O = a fatty acid + CoA + H+.

Identifier: GO:0047617
Synonyms: acyl-CoA thioesterase activity; acyl-CoA thiolesterase activity
Parent terms: is a acyl-CoA hydrolase activity
Child terms with annotated genes: medium-chain fatty acyl-CoA hydrolase activity (2); long-chain fatty acyl-CoA hydrolase activity (8); short-chain fatty acyl-CoA hydrolase activity (1)
Aspect: molecular function
Evidence codes: IBA biological aspect of ancestor; IEA electronic annotation

Genes annotated directly (9):
- LOC428872: enables, IBA
- ACOT6 (acyl-coenzyme A thioesterase 6): enables, IBA
- ACOT7 (acyl-CoA thioesterase 7): enables, IEA
- A0A8V0XVI6: enables, IEA; IBA
- ACOT9 (acyl-CoA thioesterase 9): enables, IBA; IEA
- ACAA2 (acetyl-CoA acyltransferase 2): enables, IEA
- ABCD2 (ATP binding cassette subfamily D member 2): enables, IEA
- ACOT8 (acyl-CoA thioesterase 8): enables, IEA; IBA
- ACOT1L (acyl-CoA thioesterase 1 like): enables, IBA

Further genes annotated to more specific terms (7):
ACOT11, CLN5, DESI2, HADHA, HIBCH, MBLAC2, THEM4
